Organism: Danio rerio
Source: ZFIN single-gene phenotypes, by affected structure or process
Aspect: biological process

Genes whose perturbation gives this phenotype (4):
- eomesa (eomesodermin homolog a): (decreased process quality) eomesa<fh105/fh105> (AB) ZDB-PUB-111207-4
- capn1a (calpain 1, (mu/I) large subunit a): (disrupted) AB/TU + MO1-capn1a ZDB-PUB-160507-4
- tubg1 (tubulin, gamma 1): (process quality) WT + MO1-tubg1 ZDB-PUB-181115-8
- kifbp (kinesin family binding protein): (disrupted) kifbp<st23/st23> ZDB-PUB-080209-11

Further genes annotated to more specific terms (30):
- antxr2a (ANTXR cell adhesion molecule 2a)
- aurka (aurora kinase A)
- birc5b (baculoviral IAP repeat containing 5b)
- cenph (centromere protein H)
- cfy
- dctn2 (dynactin subunit 2)
- diaph2 (diaphanous related formin 2)
- dzip1 (DAZ interacting zinc finger protein 1)
- espl1 (extra spindle pole bodies like 1, separase)
- ewsr1a (EWS RNA binding protein 1a)
- ift54 (intraflagellar transport 54)
- ift88 (intraflagellar transport 88 homolog)
- katna1 (katanin catalytic subunit A1)
- mybl2b (MYB proto-oncogene like 2b)
- numa1 (nuclear mitotic apparatus protein 1)
- odad3 (outer dynein arm docking complex subunit 3)
- pdcd2 (programmed cell death 2)
- plk1 (polo-like kinase 1 (Drosophila))
- prickle1a (prickle homolog 1a)
- rack1 (receptor for activated C kinase 1)
- rhoab (ras homolog gene family, member Ab)
- ruvbl2 (RuvB-like AAA ATPase 2)
- sass6 (SAS-6 centriolar assembly protein)
- scrib (scribble planar cell polarity protein)
- spast (spastin)
- stil (STIL centriolar assembly protein)
- stk36 (serine/threonine kinase 36 (fused homolog, Drosophila))
- top2a (DNA topoisomerase II alpha)
- vangl2 (VANGL planar cell polarity protein 2)
- wtip (WT1 interacting protein)

Phenotype: microtubule cytoskeleton organization
A process that is carried out at the cellular level which results in the assembly, arrangement of constituent parts, or disassembly of cytoskeletal structures comprising microtubules and their associated proteins.
Identifier: GO:0000226
Synonyms: microtubule cytoskeleton organisation
Parent terms: is a cytoskeleton organization; is a microtubule-based process
Child terms with annotated genes: microtubule bundle formation (4); spindle organization (9); establishment or maintenance of microtubule cytoskeleton polarity (1); microtubule organizing center organization (4); microtubule polymerization or depolymerization (1); cytoplasmic microtubule organization (2); sperm aster formation (1); microtubule severing (2); establishment of spindle localization (12); microtubule cytoskeleton organization involved in mitosis (18)
